SIBLING family
Homo sapiens, HGNC gene groups

Identifier: HGNC group 1279
Parent terms: subgroup of Secretory calcium-binding phosphoprotein family

Members (5):
- DMP1 (dentin matrix acidic phosphoprotein 1)
- DSPP (dentin sialophosphoprotein)
- IBSP (integrin binding sialoprotein)
- MEPE (matrix extracellular phosphoglycoprotein)
- SPP1 (secreted phosphoprotein 1)
